BL3555 (SUPT5H)
Homo sapiens, Harmonizome dataset NURSA Protein Complexes

Set type: protein complex
Association: protein-protein complex associations by identification of protein in complex recovered using IP-MS
Measurement: protein complex by immuno-precipitation followed by mass spectrometry

Genes (218):
SP1 RBM39 EMG1 SF3B1 H1-1 ELOA RPL10A UBR5 PDHB HNRNPA1 SUPT4H1 SPTAN1 DDB1 TUBB LAS1L EIF3H PTBP1 RUVBL2 RUVBL1 NHP2 HSPA1L EIF3A RPS10 PABPC1 RPS9
RPL11 RPS15A DHX9 PRPF19 RPL3L TUBA3E EXOSC2 HNRNPR HNRNPA2B1 RPS27A LMNA TCOF1 RPS7 RPL8 SPTBN1 DDX23 RPS11 RPL21 RPL9 HNRNPA0 BRD7 RPL22 HSPB1 JRKL SYNCRIP
SNRPF XRCC6 ELAVL1 BRCC3 EXOSC9 ACTB EIF3D ALYREF EIF3G RPL7A U2AF1 EEF1A1 H2AC8 EIF3E GTF3C4 HNRNPU FIP1L1 LOC399715 RPS2 SRPK1 SFPQ MTA1 CAPZB RPL17P39 CCM2L
EXOSC7 SNRPA EEF1D TUBB6 PUF60 EIF3J VIM NUCLEOLIN MKI67 PPP4R3B EIF4A2 ILF3 RACGAP1 MDC1 RPS4Y1 EIF3L HNRNPH1 CDC5L RPS13 CMSS1 WTAP SNRNP200 HSPA5 HNRNPH3 RPS17
NIP7 WDR82 ACTL6A TARDBP RPS6 EXOSC3 TOP2B SF3B2 POLR1G RPS12 RPLP0 RPRD1B SUPT5H RPS8 NOC4L RIF1 SNRPD1 H2BC10 RPS4X TRIM21 EXOSC10 TP53BP1 RBM7 HSPA1B NPM1
U2AF2 DNTTIP1 RPS15 RPS18 EIF3CL SNRPA1 SRP14 HRNR TMOD3 RPL3 GMNN NONO UGGT1 PARN EIF3B DNAAF1 TUBB4B RPL19 TOP1 HSPA6 RSBN1 TRAF2 RPS19 POLR2H H2BC1
RPL12 NUMA1 SNRPB2 RRP1 DDX5 PRRC2C DHX15 H4C16 DDX21 RPS24 SNRPD2 RPLP2 ANKRD62 EIF3F TBL3 POTEKP HNRNPM ELOC MYO6 RPS16 EIF3K DYNC2H1 SMARCC2 PDE4DIP DSP
NOP10 EIF4G1 RPL37A RPL5 PPP4R2 DKC1 RPL15 PRRC2A HSPA9 RPL23A AKAP8 DOCK1 RPL18 HSPA8 NOP2 RPL31 HNRNPK PRKDC HAGHL HNRNPH2 DNAJC9 PFKP GTF2E1 MARS1 RPLP1
RPL29 MTR H1-3 RPS3A H1-10 DDX50 RPS14 EIF3C TOP2A RPL6 RPS25 EXOSC6 PCMT1 COPE NOP56 RPS3 PPP4R3A EPRS1
